# retinitis pigmentosa 46

Organism: Homo sapiens
Source: GenCC gene-disease validity submissions

Genes (1):
- IDH3B (isocitrate dehydrogenase (NAD(+)) 3 non-catalytic subunit beta): strong (autosomal recessive, Labcorp Genetics (formerly Invitae)) PMID:18806796 PMID:18807796; strong (autosomal recessive, G2P) PMID:18806796; strong (autosomal recessive, PanelApp Australia) PMID:18806796 PMID:31736247

Identifier: MONDO:0012943
